Organism: Homo sapiens
Source: GeneSigDB
Tissue: Leukemia
Study organism: Human
Platform: Custom cDNA Array
Source paper: PMID 15843827, TableS121

Genes (19):
VAT1L, TAF1B, HENMT1, HPS4, TP53INP1, RAB2A, TCEA1, VAMP1, GALC, BID, ACAT2, PBX3, SAP30, FBH1, PCBD1, ANKRD27, CDCA7, KLRK1, MTPN

Table S12 Table showing the genes identified by discriminatory analysis comparing B-lineage ALLs with or without MLL rearrangements (P 0.002) *Value from discriminatory analysis  a high value indicates a high correlation with the corresponding class 2.
#The plus (+) sign indicates upregulation in B-lineage ALLs without MLL-rearrangements  and the minus (-) sign indicates upregulation in cell lines with MLL.

Signature: Leukemia_Andersson05_23genes
